Gene list: morphogen activity
Species: Homo sapiens
Database: Harmonizome dataset GO Molecular Function Annotations 2023
Description: Acts as a trigger for a pattern specification process when present at a specific concentration within a gradient. (Gene Ontology, GO_0016015)
Link: http://amigo.geneontology.org/amigo/term/GO:0016015
Set type: molecular function
Association: gene-molecular function associations from curated gene annotations
Measurement: association by literature curation

Genes (7):
- NBL1 (NBL1, DAN family BMP antagonist)
- NODAL (nodal growth differentiation factor)
- CER1 (cerberus 1, DAN family BMP antagonist)
- DAND5 (DAN domain BMP antagonist family member 5)
- SHH (sonic hedgehog signaling molecule)
- WNT1 (Wnt family member 1)
- GREM1 (gremlin 1, DAN family BMP antagonist)
